Relations of Homo sapiens TLCD5 in curated interaction databases, through Pathway Commons

TLCD5 interacts with ANKRD13D (BioGRID) [PMID 33961781]; ATXN3 (BioGRID) [PMID 33961781]; CANT1 (BioGRID) [PMID 33961781]; CXCR4 (BioGRID) [PMID 33961781]; DNAJB5 (BioGRID) [PMID 33961781]; GOPC (BioGRID) [PMID 33961781]; HERC1 (BioGRID) [PMID 33961781]; MFAP3 (BioGRID) [PMID 33961781]; NDRG3 (BioGRID) [PMID 33961781]; PLEKHB1 (BioGRID) [PMID 33961781]; RABAC1 (BioGRID) [PMID 33961781]; RABGEF1 (BioGRID) [PMID 33961781]; RHBDD1 (BioGRID) [PMID 33961781]; SLC6A8 (BioGRID) [PMID 33961781]; TAX1BP1 (BioGRID) [PMID 33961781]; TMED8 (BioGRID) [PMID 33961781]; TMEM276 (BioGRID) [PMID 33961781]; TOM1L1 (BioGRID) [PMID 33961781]; UBB (BioGRID) [PMID 33961781]; UBE3A (BioGRID) [PMID 33961781]; ZFTRAF1 (BioGRID) [PMID 33961781].